Organism: Homo sapiens
Source: MSigDB 2026.2.Hs, Human Phenotype Ontology

Members (69):
ADAT3, AHDC1, ALG5, ALG9, ALKBH8, ARID2, ATP6AP1, AXIN1, BICC1, CCDC22, CPLANE1, CTCF, DENND5A, DHCR7, DNAJB11, DNAJC19, EBP, EIF4A2, ELFN1, FEM1B, FGFR1, FGFR2, FOXC2, GANAB, GPSM2,
GTF3C3, HRAS, IFT140, ITPR1, KCNC2, KDM2B, KRAS, NARS1, NEK1, NEK8, NOTCH3, NRAS, NRCAM, NSD1, OFD1, OTUD5, PDGFRB, PI4KA, PKD1, PKD2, PLK4, PPP2R5D, PUF60, PUS3, RAB3GAP2,
RNU4-2, RNU4ATAC, RNU5B-1, RTTN, SACS, SCN1A, SCN2A, SH2B1, SHANK3, SLC30A9, SON, STT3A, UNC13A, WAC, WLS, XPNPEP3, ZFX, ZIC2, ZNFX1

Set: HP_ABNORMAL_ARACHNOID_MATER_MORPHOLOGY
Abnormal arachnoid mater morphology. An abnormality of the Arachnoid mater. [https://orcid.org/0009-0006-4530-3154]
Exact source: HP:0100700
